Organism: Homo sapiens
Source: Probes & Drugs

Targets (5):
- MEN1 (menin 1): biochemical pActivity 4.55
- TTR (transthyretin): biochemical pActivity 4.92
- PPXII: biochemical pActivity 7.16
- KMT2A (lysine methyltransferase 2A): biochemical pActivity 4.55
- PPOX (protoporphyrinogen oxidase): biochemical pActivity 5.77

Compound: ACIFLUORFEN
